Organism: Homo sapiens
Source: Probes & Drugs

Targets (8):
- CSNK2A1 (casein kinase 2 alpha 1): inhibitor
- PRKCA (protein kinase C alpha): inhibitor; biochemical pActivity 7.13
- PRKCB (protein kinase C beta): inhibitor; biochemical pActivity 7.43
- PRKCD (protein kinase C delta): biochemical pActivity 7.5
- PRKCE (protein kinase C epsilon): biochemical pActivity 7.31
- PRKCG (protein kinase C gamma): inhibitor; biochemical pActivity 7.47
- PRKCH (protein kinase C eta): biochemical pActivity 7.66
- PRKCZ (protein kinase C zeta): biochemical pActivity 5.46

Compound: balanol
